Organism: Drosophila melanogaster
Source: Gene Ontology annotations
Aspect: biological process
Evidence codes: IMP mutant phenotype

Genes annotated directly (2):
- daw (dawdle): involved in, IMP PMID:29084242
- spidey (spidey): involved in, IMP PMID:27500738

Further genes annotated to more specific terms (91):
- Adgf-A (Adenosine deaminase-related growth factor A)
- AkhR (Adipokinetic hormone receptor)
- AMPKalpha (AMP-activated protein kinase alpha subunit)
- Atg1 (Autophagy-related 1)
- Atg12 (Autophagy-related 12)
- Atg14 (Autophagy-related 14)
- Atg16 (Autophagy-related 16)
- Atg17 (Autophagy-related 17)
- Atg18a (Autophagy-related 18a)
- Atg2 (Autophagy-related 2)
- Atg3 (Autophagy-related 3)
- Atg5 (Autophagy-related 5)
- Atg6 (Autophagy-related 6)
- Atg7 (Autophagy-related 7)
- Atg8a (Autophagy-related 8a)
- Atg8b (Autophagy-related 8b)
- Atg9 (Autophagy-related 9)
- BI-1 (Bax Inhibitor-1)
- Bruce (BIR repeat containing ubiquitin-conjugating enzyme)
- BubR1 (Bub1-related kinase)
- Buffy (buffy)
- CaMKII (Calcium/calmodulin-dependent protein kinase II)
- car (carnation)
- CG11596 (uncharacterized protein)
- CG32547 (uncharacterized protein)
- chico (chico)
- Dcp-1 (Death caspase-1)
- Debcl (Death executioner Bcl-2)
- DopEcR (Dopamine/Ecdysteroid receptor)
- dor (deep orange)
- egr (eiger)
- EndoA (Endophilin A)
- Erk7 (Extracellularly regulated kinase 7)
- Ets97D (Ets at 97D)
- foxo (forkhead box, sub-group O)
- Gcn2 (Gcn2)
- GLaz (Glial Lazarillo)
- Glys (Glycogen synthase)
- Gnmt (Glycine N-methyltransferase)
- HDAC4 (Histone deacetylase 4)
- hid (head involution defective)
- Ilp6 (Insulin-like peptide 6)
- Iml1 (Increased minichromosome loss 1)
- InR (Insulin-like receptor)
- Ire1 (Inositol-requiring enzyme-1)
- Itpr (Inositol 1,4,5,-trisphosphate receptor)
- l(3)80Fj (lethal (3) 80Fj)
- lncRNA:Irar (Insulin receptor-associated lncRNA)
- Lpin (Lipin)
- Lrrk (Leucine-rich repeat kinase)
- Lst (Limostatin)
- lt (light)
- mbt (mushroom bodies tiny)
- melt (melted)
- mio (missing oocyte)
- mir-305 (mir-305 stem loop)
- Mitf (mitf)
- Mob4 (MOB kinase activator 4)
- mTor (mechanistic Target of rapamycin)
- Myc (Myc)
- Nprl2 (Nitrogen permease regulator-like 2)
- Nprl3 (Nitrogen permease regulator-like 3)
- Nup44A (Nucleoporin at 44A)
- p53 (p53)
- Pak (p21-activated kinase)
- Pak3 (Pak3)
- Pi3K59F (Phosphatidylinositol 3-kinase 59F)
- Pi3K92E (Phosphatidylinositol 3-kinase 92E)
- Rack1 (Receptor of activated protein kinase C 1)
- Raf (Raf oncogene)
- RagA-B (Ras-related GTP binding A/B)
- RagC-D (Ras-related GTP binding C/D)
- raptor (raptor)
- Ras85D (Ras oncogene at 85D)
- Rel (Relish)
- rictor (rapamycin-insensitive companion of Tor)
- rl (rolled)
- Sec13 (Secretory 13)
- Sec16 (Secretory 16)
- Sesn (Sestrin)
- Sirt4 (Sirtuin 4)
- SNF4Agamma (SNF4/AMP-activated protein kinase gamma subunit)
- spin (spinster)
- sug (sugarbabe)
- Syx17 (Syntaxin 17)
- Vps11 (Vacuolar protein sorting 11)
- Vps15 (Vacuolar protein sorting 15)
- Vps16A (Vacuolar protein sorting 16A)
- Vps39 (Vacuolar protein sorting 39)
- Wdr24 (WD repeat domain 24)
- Wdr59 (WD repeat domain 59)

GO term: cellular response to nutrient levels
Any process that results in a change in state or activity of a cell (in terms of movement, secretion, enzyme production, gene expression, etc.) as a result of a stimulus reflecting the presence, absence, or concentration of nutrients.
Identifier: GO:0031669
Parent terms: is a response to nutrient levels; is a cellular response to stimulus
Child terms with annotated genes: cellular response to starvation (86); cellular response to nutrient (6); cellular response to nitrogen levels (5)
